L-methionine cycle
Rattus norvegicus, Gene Ontology annotations

A cyclic series of interconversions involving S-adenosyl-L-homocysteine, L-homocysteine, L-methionine and S-adenosyl-L-methionine (SAM). Couples utilization of the methyl group of SAM with recycling of the homocysteinyl group and regeneration of L-methionine.

Identifier: GO:0033353
Synonyms: activated methyl cycle; S-adenosylmethionine cycle; SAM cycle
Parent terms: is a L-methionine metabolic process; is a modified amino acid metabolic process; is a purine ribonucleoside metabolic process; is a S-adenosylmethionine metabolic process; is a homocysteine metabolic process
Aspect: biological process
Evidence codes: IBA biological aspect of ancestor; IDA direct assay; IEA electronic annotation; ISO sequence orthology; ISS sequence or structural similarity

Genes annotated directly (10):
- Adi1 (acireductone dioxygenase 1): involved in, IEA; ISS; IBA; ISO
- Ahcy (adenosylhomocysteinase): involved in, IBA
- Ahcyl1 (adenosylhomocysteinase-like 1): involved in, IBA
- Apip (APAF1 interacting protein): involved in, IEA; IBA; ISO
- Enoph1 (enolase-phosphatase 1): involved in, IEA; ISS; IBA; ISO
- ENSRNOG00000063861: involved in, IBA
- Gnmt (glycine N-methyltransferase): involved in, IDA PMID:15340920
- Mri1 (methylthioribose-1-phosphate isomerase 1): involved in, IBA; IEA; ISO
- Mtap (methylthioadenosine phosphorylase): involved in, IEA
- Mtrr (5-methyltetrahydrofolate-homocysteine methyltransferase reductase): involved in, ISO
